Organism: Danio rerio
Source: Gene Ontology annotations
Aspect: molecular function
Evidence codes: IBA biological aspect of ancestor

Genes annotated directly (1):
- slc5a6a (solute carrier family 5 member 6a): enables, IBA

GO term: sodium-dependent multivitamin transmembrane transporter activity
Enables the transfer of a solute or solutes from one side of a membrane to the other according to the reaction: multivitamin(out) + Na+(out) = multivitamin(in) + Na+(in). Multivitamins include pantothenate, biotin and lipoate.
Identifier: GO:0008523
Parent terms: is a solute:sodium symporter activity; is a vitamin transmembrane transporter activity
